Organism: Homo sapiens
Source: DSigDB
Evidence: text mining of abstracts

Genes named with it (7):
- ABCA1 (ATP binding cassette subfamily A member 1): PMID 23118554, 19887452, 23044922, 21077940, 22142471
- ALOX12 (arachidonate 12-lipoxygenase, 12S type): PMID 22493235, 20567598, 21225511, 23669189, 20492349, 20492349
- ALOX15 (arachidonate 15-lipoxygenase): PMID 22729114, 22018966, 22497768, 22467300, 22467300, 22325100
- ALOX5 (arachidonate 5-lipoxygenase): PMID 23118554, 23044922, 23044922, 21958738, 24359271, 21607648
- COX8C (cytochrome c oxidase subunit 8C): PMID 21958738, 21193584, 22947424, 20654727, 20036014
- LOX (lysyl oxidase): PMID 21556325, 23668325, 21958738, 21169027, 21643005, 22493235
- POLD4 (DNA polymerase delta 4, accessory subunit): PMID 19887452, 22018966, 23044922, 23982954, 20299740, 22142471

Compound: nordihydroguaiaretate
